Organism: Homo sapiens
Source: SMPDB, Enrichment Map gene sets

Genes (32):
- CD14 (CD14 molecule)
- CHUK (component of inhibitor of nuclear factor kappa B kinase complex)
- ECSIT (ECSIT signaling integrator)
- fliC
- IKBKB (inhibitor of nuclear factor kappa B kinase subunit beta)
- IKBKG (inhibitor of nuclear factor kappa B kinase regulatory subunit gamma)
- IRAK1 (interleukin 1 receptor associated kinase 1)
- LY96 (lymphocyte antigen 96)
- MAP2K4 (mitogen-activated protein kinase kinase 4)
- MAP3K1 (mitogen-activated protein kinase kinase kinase 1)
- MAP3K7 (mitogen-activated protein kinase kinase kinase 7)
- MAPK14 (mitogen-activated protein kinase 14)
- MAPK8 (mitogen-activated protein kinase 8)
- MYD88 (MYD88 innate immune signal transduction adaptor)
- NFKB1 (nuclear factor kappa B subunit 1)
- NFKBIA (NFKB inhibitor alpha)
- RELA (RELA proto-oncogene, NF-kB subunit)
- TAB1 (TGF-beta activated kinase 1 (MAP3K7) binding protein 1)
- TAB2 (TGF-beta activated kinase 1 (MAP3K7) binding protein 2)
- TAB3 (TGF-beta activated kinase 1 (MAP3K7) binding protein 3)
- TIRAP (TIR domain containing adaptor protein)
- TLR1 (toll like receptor 1)
- TLR2 (toll like receptor 2)
- TLR3 (toll like receptor 3)
- TLR4 (toll like receptor 4)
- TLR5 (toll like receptor 5)
- TLR6 (toll like receptor 6)
- TLR7 (toll like receptor 7)
- TLR8 (toll like receptor 8)
- TLR9 (toll like receptor 9)
- TOLLIP (toll interacting protein)
- TRAF6 (TNF receptor associated factor 6)

Pathway: Toll-Like Receptor Pathway 2
Identifier: SMP0069593
